Organism: Drosophila melanogaster
Source: FlyEnrichr library GO Biological Process 2018
Set type: genes annotated to a Gene Ontology biological process

Genes (20):
cno, dsh, EcR, f, hh, l(2)gl, lbe, lbl, lin, m, Mbs, ovo, puc, Rok, sha, sn, tio, tsh, WASp, wg

Gene list: epidermis development (GO:0008544)
